Disease: Usher syndrome type 2C
Species: Rattus norvegicus
Database: Alliance of Genome Resources disease annotations
Description: An Usher syndrome type 2 that has material basis in homozygous or compound heterozygous mutation in the ADGRV1 gene on chromosome 5q14.
Identifier: DOID:0110839
Synonyms: USH2C; Usher syndrome IIC; Usher Syndrome, Type IIC
Parent terms: is a digenic disease; is a Usher syndrome type 2
Evidence codes: IEA electronic annotation

Associated genes (3):
- Slc4a7 (solute carrier family 4 member 7): implicated via orthology, IEA based on Slc4a7 (Mmu)
- Adgrv1 (adhesion G protein-coupled receptor V1): implicated via orthology, IEA based on ADGRV1 (Hsa), Adgrv1 (Mmu)
- Pdzd7 (PDZ domain containing 7): implicated via orthology, IEA based on PDZD7 (Hsa)
